Organism: Rattus norvegicus
Source: Rat Genome Database disease ontology annotations
Further genes annotated only to more specific terms: 842
Evidence codes: ISO sequence orthology; ISS sequence or structural similarity

Genes annotated directly (21):
- Aicda (activation-induced cytidine deaminase): ISO from CTD PMID:23589568
- Bcl2l1 (Bcl2-like 1): ISO PMID:21998213
- Cdkn2b (cyclin-dependent kinase inhibitor 2B): ISO PMID:10602427
- Clptm1l (CLPTM1-like): ISO from CTD PMID:24292274
- Eng (endoglin): disease progression, ISO PMID:25030442
- Etv6 (ETS variant transcription factor 6): ISO PMID:9539781
- Fcgr2a (Fc gamma receptor 2A): treatment, ISO PMID:20705761
- Fcgr2b (Fc gamma receptor 2B): treatment, ISO PMID:20705761
- Gsr (glutathione-disulfide reductase): ISO PMID:8569275
- Gstm1 (glutathione S-transferase mu 1): susceptibility, ISO PMID:22537952
- Gstp1 (glutathione S-transferase pi 1): susceptibility, ISO PMID:12010828
- Gstt1 (glutathione S-transferase theta 1): susceptibility, ISO PMID:22537952
- Ipcef1 (interaction protein for cytohesin exchange factors 1): ISO from CTD PMID:24292274
- Kmt2a (lysine methyltransferase 2A): ISO from CTD PMID:17463288
- Lyl1 (LYL1, basic helix-loop-helix family member): ISO from CTD PMID:3162254
- Mecom (MDS1 and EVI1 complex locus): ISO from CTD PMID:23770046
- Pot1 (protection of telomeres 1): ISO from CTD PMID:23502782
- Runx1 (RUNX family transcription factor 1): ISO PMID:9539781
- Tal1 (TAL bHLH transcription factor 1, erythroid differentiation factor): ISS from MouseDO
- Tert (telomerase reverse transcriptase): ISO from CTD PMID:24292274
- Vps13a (vacuolar protein sorting 13 homolog A): ISO from ClinVar PMID:25741868

Shown not to apply (2):
- Fcgr3a (Fc gamma receptor 3A): no association, ISO PMID:15217834
- Fcgr2a : no association, ISO PMID:15217834

Disease: lymphoid leukemia
A leukemia that has material basis in a B-cell or T-cell lineage involving primarily the bone marrow and the peripheral blood.
Identifier: DOID:1037
Synonyms: lymphoblastic leukaemia; lymphocytic leukaemia; lymphocytic leukemia; lymphocytic leukemias; lymphoid leukemias
Parent terms: is a lymphoma; is a leukemia
Child terms with annotated genes: prolymphocytic leukemia (4); chronic lymphocytic leukemia (669); acute leukemia (273)
